Organism: Mus musculus (genes given as human orthologs)
Source: Harmonizome dataset MPO Gene-Phenotype Associations
Set type: phenotype
Association: gene-phenotype associations from phenotyping studies of knockout mice
Measurement: association by various assays depending on phenotype

Genes (12):
- FOXC1 (forkhead box C1)
- FTO (FTO alpha-ketoglutarate dependent dioxygenase)
- HOXD10 (homeobox D10)
- MESP2 (mesoderm posterior bHLH transcription factor 2)
- MYSM1 (Myb like, SWIRM and MPN domains 1)
- PAX1 (paired box 1)
- RPL38 (ribosomal protein L38)
- RPS7 (ribosomal protein S7)
- STARD5 (StAR related lipid transfer domain containing 5)
- SUPV3L1 (Suv3 like RNA helicase)
- TBX6 (T-box transcription factor 6)
- UNCX (UNC homeobox)

Set: abnormal vertebral transverse process morphology
any structural anomaly of the bony protrusions on either side of the arch of a vertebrae at the point where the lamina joins the pedicle, between the superior and inferior articular processes; muscles and ligaments attach to these processes (Mammalian Phenotype Ontology, MP_0004600)
Link: http://www.informatics.jax.org/searches/Phat.cgi?id=MP:0004600
